Organism: Mus musculus
Source: TFLink, small- and large-scale evidence

Targets (215):
Abhd13, Actb, Adgrb3, Aimp1, Amfr, Ap4m1, Arl16, Asic3, Atad2, Atp6v0a2, Aurka, B4galt7, Bdnf, Birc5, Bloc1s1, Bms1, Brd9, Bub1, Cacng2, Ccdc77, Ccna2, Ccnb2, Ccnf, Cdc25a, Cdca2,
Cenpf, Cenpu, Cfap298, Chmp6, Clpp, Cltc, Cmss1, Cnst, Cpsf1, Crebl2, Ctbp2, Cul7, Cyp51, Dcaf10, Dcaf13, Dcp1a, Ddx51, Ddx55, Dgcr8, Dgka, Dhx40, Dnaja3, Dnajc1, Dnajc16, Dph1,
Eapp, Ect2, Edem1, Epo, Eprs1, Fam53a, Fos, Foxj3, Frg2f1, Fscn1, Gar1, Gdf9, Gins3, Glyr1, Gm20715, Gm5475, Gm9903, Gnb2, Gpalpp1, Gprin1, Gtf3c6, H3c1, H3c2, Haspin, Haus6,
Hmgn2, Hspa9, Ift80, Ipo7, Kctd9, Kdm5a, Kif15, Kif2c, Knl1, Krr1, Lig4, Lrp11, Lrrc24, Map1lc3b, Map3k12, Mcm3ap, Mcm7, Mcph1, Meaf6, Med26, Mettl4, Mfsd6, Mgme1, Micos10, Micu2,
Mis18bp1, Mms22l, Mrpl48, Mtfr2, Naa40, Nbn, Ncam1, Ndc80, Nipa2, Nkapd1, Nnt, Noc4l, Nol9, Nploc4, Nppb, Nrp2, Nsl1, Nuak1, Nudc, Nuf2, Nufip1, Opa1, Pabir1, Pabpc4, Pbk,
Pcmtd1, Pdik1l, Pgk1, Pih1d2, Polg, Polk, Polr3b, Pomt1, Pou2f1, Ppp1r9b, Ppp2r5a, Pprc1, Psen2, Psme3, Rab11a, Ranbp1, Rbck1, Rbm17, Rcc1, Rcl1, Rdh5, Rest, Rexo4, Rfc5, Rgl2,
Rnaseh2b, Rnf10, Rpl23, Rps19, Rrp15, Rtel1, Sass6, Scaf8, Scrt1, Sdad1, Sec11c, Sirt1, Slc11a2, Slc25a32, Smad5, Smc4, Smc6, Snx18, Snx5, Stx16, Sub1, Sucla2, Sugp1, Sugp2, Syncrip,
Tacc3, Taf1a, Taf4, Taf4b, Tas1r1, Tatdn3, Tbck, Tex14, Tfap4, Tfb2m, Thrap3, Tmem101, Tmem129, Tmem64, Tpk1, Tpx2, Trim27, Triobp, Trip13, Trmt13, Trmt2a, Trmt61a, Trp53inp1, Ube2q1, Ulk4,
Upf3a, Uqcrq, Usp4, Utp20, Vti1b, Wdr1, Xtbd1, Ythdf2, Zc3h7a, Zdhhc7, Zer1, Zfp113, Zfp365, Zfp688, Zfp768

Transcription factor: Sap30 (Sin3A associated protein 30)
